GO term: positive regulation of octopamine signaling pathway
Species: Drosophila melanogaster
Database: Gene Ontology annotations
Description: Any process that activates or increases the frequency, rate or extent of octopamine signaling pathway.
Identifier: GO:2000130
Synonyms: positive regulation of octopamine signalling pathway
Parent terms: is a positive regulation of octopamine or tyramine signaling pathway; is a regulation of octopamine signaling pathway
Regulates: positively regulates octopamine signaling pathway
Aspect: biological process
Evidence codes: IMP mutant phenotype

Genes annotated directly (4):
- Acp26Aa (Accessory gland protein 26Aa): involved in, IMP PMID:24101486
- foxo (forkhead box, sub-group O): involved in, IMP PMID:24690889
- TfAP-2 (Transcription factor AP-2): involved in, IMP PMID:24142897
- twz (tiwaz): involved in, IMP PMID:24142897
